Compound: GSK2298859
Species: Homo sapiens
Database: Probes & Drugs

Targets (8):
- AURKB (aurora kinase B): biochemical pActivity 5.7
- CDC42 (cell division cycle 42): inhibitor; biochemical pActivity 5.67
- PDPK1 (3-phosphoinositide dependent protein kinase 1): inhibitor; biochemical pActivity 8.8; cellular pActivity 6.48
- PRKCQ (protein kinase C theta): inhibitor; biochemical pActivity 5.74
- PRKX (protein kinase cAMP-dependent X-linked catalytic subunit): inhibitor
- ROCK1 (Rho associated coiled-coil containing protein kinase 1): biochemical pActivity 5.5
- STK17A (serine/threonine kinase 17a): inhibitor
- STK17B (serine/threonine kinase 17b): inhibitor
